nhr-84 (Nuclear Hormone Receptor family) (part 3 of 3)
Caenorhabditis elegans, TF2DNA, genes with a predicted binding site upstream

Predicted targets, continued:
fipr-20, F38A1.6, F40F8.3, C50E10.2, C04F5.9, rga-5, riok-1, klp-18, pab-2, F54B11.7, srbc-45, ZK154.5, T20F5.4, K09H11.9, F46G10.1, glb-21, dnj-25, gap-2, Y97E10AR.6, gta-1, ptr-25, R06C1.4, lpd-6, ssq-1, R13D11.3,
Y81G3A.4, srd-70, Y73B3A.4, C08B11.9, idpp-1, D2030.3, clec-57, gars-1, fbxb-119, mrpl-1, fbxa-214, D1054.18, tub-1, T07D3.9, clec-215, mrps-18C, tmie-1, sru-20, tsp-2, F36H12.14, ech-4, F43D2.3, far-6, pmk-1, hyls-1,
C01A2.1, taap-1, F47F6.4, Y71A12B.8, str-92, flp-13, B0207.7, lin-45, F22B3.7, fbxa-82, cht-1, F42C5.6, mals-1, ref-2, C05B5.12, C24A3.4, F45E10.2, K10D11.3, srlf-36, rpa-3, F46B3.23, Y15E3A.4, cyp-13A4, Y49E10.25, C29E4.10,
C37C3.9, pho-6, C28D4.10, spch-1, dnj-27, Y73C8B.2, F33C8.2, pid-2, srbc-64, plpp-1.2, Y82E9BL.6, sulp-4, F08D12.3, F54F11.1, pdha-1, lron-9, bcs-1, clec-162, nssp-14, hlh-3, C43D7.4, F22G12.8, cyp-33C8, Y48G10A.6, Y37H2A.1,
snx-14, cdkr-3, fbxb-35, T15B7.8, his-24, R07C3.3, his-48, srdf-2.2, col-14, ncs-2, C17G10.1, vem-1, bath-25, grl-1, rec-8, Y51B9A.7, F35A5.5, F08A8.8, olrn-1, gcy-13, cul-5, ZK1010.2, srx-17, chil-3, F46B3.8,
21ur-13728, B0546.5, F59A1.12, lam-2, F22G12.3, faah-2, clec-76, sri-37, nhr-66, cpf-2, glo-1, lbp-3, T19H12.2, C46A5.6, T03F6.7, C54G6.3, C02F4.5, C56E6.2, Y44A6D.5, Y43D4A.5, H32C10.1, nssp-54, sox-2, R02D5.3, H04M03.12,
nhr-278, dbd-6, aqp-5, srh-3, F19F10.1, Y43F8C.3, slc-17.5, C14A11.9, bro-1, gpdh-1, nhr-204, C06E2.2, srbc-40, W02B12.16, orc-4, srh-184, xpc-1, nob-1, K07C11.10, F22E5.12, Y59E9AL.36, C28A5.6, otpl-8, C13B4.1, lgc-47,
his-6, F11D5.6, ipla-3, M151.1, npp-10, Y37F4.8, fig-1, K07A1.5, sna-2, sdz-11, gpr-1, fcmt-1, C03B1.10, asah-1, cwp-1, srh-47, C36B1.6, K07A3.3, nkb-2, his-65, ZK470.14, Y47G6A.29, F54E7.6, mom-1, fkb-7,
Y55B1AR.4, zig-8, trmt-10C.2, srh-186, F40H3.3, T02G5.7, col-50, C04H4.1, F44F1.6, nhr-246, tbx-2, R102.10, lin-52, T22C8.1, mei-1, srsx-17, ost-1, C07A4.2, inx-16, F26A1.3, cwf-19L1, lipl-7, his-56, F43B10.1, aat-3,
T21C12.4, nssp-28, K09H11.10, hlh-2, C47A10.16, K09D9.1, dsl-3, lips-6, ugt-24, aagr-1, txdc-12.1, srbc-54, Y46G5A.38, ZK1290.13, irld-27, ttr-7, bus-22, math-33, emb-8, C36B7.5, Y39A1A.2, tftc-3, spe-46, mec-9, math-42,
F28H1.1, C54H2.4, alg-3, C24A8.5, obr-2, C18H7.14, unc-5, kcc-3, F27D9.3, srj-6, fipr-21, tir-1, C15C8.5, Y43F8B.11, Y45F10D.14, F33H2.2, ins-8, rps-7, Y97E10AR.2, cfz-2, C08F8.3, C25H3.7, F14H3.4, 21ur-14945, dhs-31,
adh-1, T19H12.3, F36A2.7, Y73C8C.12, nas-10, hil-3, Y54C5A.1, taf-11.2, T08E11.8, casc-3, glr-1, dlg-1, srx-59, sams-5, mpz-6, R10H10.4, fbxa-137, C29F9.5, fat-3, ZK686.2, tag-89, F53B2.1, Y55D5A.3, ZK688.5, C32E12.1,
his-58, pigm-1, sqv-2, ZK546.19, clc-15, cht-6, C46H11.6, far-3, R186.8, Y41D4B.11, srlf-6, fdgt-2, Y43F11A.4, K12H6.12, phat-4, ugt-12, scrm-2, srh-38, vit-2, R04E5.8, ZK1320.7, C34H4.2, clec-199, elo-9, M02G9.4,
slc-25A42, ZK550.6, drd-10, nhr-122, F20A1.8, ins-33, tba-6, Y41G9A.10, F26F2.2, F37B4.14, Y20F4.8, srh-250, F46F11.7, B0334.10, Y87G2A.13, rpl-21, ZC250.2, pugs-3, fbxa-14, deps-1, pitr-1, K07H8.7, srbc-17, C24H12.6, egrh-2,
ubh-4, T26E4.3, mrpl-10, F56C9.10, unc-97, str-217, odd-2, srz-14, clec-188, ZK262.20, plc-2, ZK1010.8, cest-33, dhrs-4, agl-1, let-2, irld-20, ciao-1, C04A11.1, srg-60, fbxa-195, pqn-37, srh-128, ZC53.2, endu-1,
ndus-8, Y82E9BL.18, M117.3, rnp-7, shc-1, F33D11.10, wago-4, Y45F10D.16, dmd-8, nhr-199, T19C3.6, drsh-1, R07B7.6, toca-1, Y59A8B.25, C44B11.6, soc-2, sre-12, clec-131, T05F1.2, F58F9.4, F33G12.3, unc-103, F12A10.8, pccb-1,
inx-20, str-14, Y39B6A.10, Y14H12B.2, F01G10.10, F15H10.8, bcat-1, rsu-1, best-24, C55C2.4, K08C9.5, F17A2.4, T10E9.4, fbxa-48, W03A5.4, str-154, T08B2.15, K11D12.8, pho-8, mig-6, his-29, Y52B11A.12, nepr-1, srw-14, acl-9,
nep-9, spp-7, cogc-1, sru-45, Y102E9.6, W04A4.6, citk-1, ztf-26, ZK632.11, R02F2.1, F46G11.2, ced-12, W07E6.5, crn-6, ccz-1, tdpo-1, K10D11.6, C15H7.4, T26C5.3, ZC239.3, nhr-68, pqn-72, ugt-67, K10D2.8, hmg-11,
T22C8.4, Y17G9A.2, unc-57, unc-52, cit-1.2, Y34B4A.2, E03H4.4, Y53C12B.7, toe-1, pdi-1, F20E11.17, ZK742.6, W06D11.2, dpf-5, nhr-247, C28F5.1, clec-153, W02H5.10, R107.5, bcc-1, elo-3, nssp-25, M6.4, ssu-1, nspe-7,
dod-18, clec-83, R144.13, hlh-27, Y40B1B.7, ZK892.6, ccf-1, Y53F4B.9, F26D11.1, spl-2, ndub-2, F39H2.3, gcy-4, popl-5, gtnt-21, mfsd-8.4, lonp-2, srz-16, dock-11, T21E8.6, hrpu-2, B0379.7, cepr-104.1, Y71G12B.7, C10C5.5,
glt-4, F56C9.8, pud-3, C35D6.3, mans-4, rpl-39, T06D8.9, npr-37, C05G5.3, fbxa-135, evl-14, lys-6, ver-1, clec-91, ubc-9, C47A4.1, F40B5.2, F23F1.4, isw-1, C09H10.5, K06B4.3, rpn-12, W05F2.8, Y66D12A.21, F35E12.6,
pmpl-1, clec-246, F48E8.2, T25B6.3, F22G12.4, srh-76, srt-61, fbxa-101, gadr-5, F19B10.3, ceh-13, ZK1248.5, D2023.6, T28A8.5, sru-28, idha-1, polg-1, ldp-1, T01B7.5, C01A2.6, T05B4.8, srlf-14, Y17G9B.8, acd-1, srx-32,
erd-2.1, Y82E9BR.22, D1086.19, pes-2.2, nlp-25, glel-1, Y47D7A.11, osg-1, T04C12.1, ZC317.2, Y38E10A.28, F14B8.5, fbxa-22, R09H10.1, F21C3.6, F46C5.10, sra-36, F28F5.4, gly-15, hpo-12, C09G9.3, trr-1, C13F10.7, ZC155.4, C07D8.6,
C43E11.9, npr-20, mog-1, gtf-2F1, gad-2, nhr-187, T24C4.2, F53C3.1, C11E4.8, zipt-2.3, Y102A11A.3, str-255, mff-2, C15B12.1, copb-1, npr-16, his-63, F40A3.6, nhr-21, let-767, qua-1, hsd-1, C50A2.3, nspa-3, C29A12.22,
decr-1.1, F14D2.19, K04C2.3, Y71H2AR.2, wdr-60, ZC412.3, F37A4.5, ire-1, F31F4.11, lron-12, nssp-70, Y113G7B.12, F53G12.8, T20B12.4, dig-1, lron-14, mul-1, Y105C5A.12, nkcc-1, dgk-3, Y71A12B.2, lron-3, anr-11, sqv-5, T24G10.2,
tcab-1, C08F11.1, nlp-29, E_BE45912.2, R13H7.2, F59E11.7, D1022.2, trm-61A, E02A10.3, seip-1, srh-300, ZK1010.10, srbc-12, mcu-1, cacn-1, ztf-17, ttr-35, zig-2, F15H10.12, cal-3, fbxa-52, T25G3.3, T12A7.10, grl-29, tag-68,
Y61B8A.6, ndx-7, srh-288, M60.6, K08C7.4, cogc-3, seb-2, sqst-1, F38E1.6, F28G4.4, F32B4.8, srbc-8, frl-1, F19G12.10, clec-179, coa-4, W03C9.5, cyp-13A12, clec-198, Y65B4BL.4, str-161, mps-4, gldi-8, flp-8, nssp-6,
F20D6.12, moc-5, dnj-3, str-114, sand-1, F20D6.8, F13G3.7, ril-2, lurp-1, gtnt-2, F19B10.6, rsd-6, gtnt-9, F58E2.5, nkb-3, F22B5.10, pals-28, gfi-3, clec-37, R12C12.9, sphr-1, F35C11.4, pzf-1, C55C3.1, F54D5.17,
T23G11.1, tebp-2, ndx-4, kin-21, T10G3.1, F16G10.10, F27C1.4, smz-1, Y43F4A.4, srd-44, C34F6.9, C36E6.2, F32H2.10, mec-14, W04G3.10, C16A11.5, srab-18, metl-2, C33G3.5, T26C11.8, M163.10, nifk-1, nhr-48, cln-3.3, K09C6.1,
scrm-8, C14A4.8, ept-1, Y37H9A.2, T06D8.2, C02F12.8, F11C1.9, ilys-5, prp-39, nas-15, cpg-24, dlc-1, T20G5.8, F21F3.6, sri-4, Y53F4B.43, srh-296, F43G6.17, C34B4.3, nspe-8, Y116A8C.33, cutl-2, sph-1, str-200, ndk-1,
T20F5.7, srd-3, tag-18, egl-27, crls-1, snx-27, K12H6.8, eif-2Bepsilon, egl-36, F20G2.1, gst-9, rps-3, nstp-3, abu-15, dmd-5, col-33, F54D5.23, D1081.4, kin-30, R11.3, srw-54, htp-1, R07B1.13, F44G4.3, ador-1,
moe-3, clp-1, fkh-5, npp-23, Y81B9A.2, ptr-9, ZK218.5, Y55B1AR.3, F26C11.3, ttn-1, srh-102, srx-98, C52B9.4, ndab-2, F38B2.2, F59A7.5, btb-6, cnt-2, mutd-1, ZC21.10, smu-1, fipr-28, cpg-22, T23D8.3, ckb-3,
C18H7.10, F07G6.9, nhr-3, kvs-1, pgph-2, glb-6, srsx-5, tass-1, F56D6.9, npr-17, asna-1, F48B9.3, T04A11.4, efn-4, nssp-49, srlf-31, F52D2.7, dbd-9, str-118, F47B3.4, mpst-5, C06E4.4, nssp-48, sna-3, srh-27,
bnc-1, T28D9.12, ZK637.4, ZC477.10, pes-5, ZK105.8, tag-120, cyp-31A3, C47A10.12, Y73F8A.15, B0454.6, F22B3.10, fars-1, cpna-5, col-37, T28A11.13, nhr-220, T04F8.8, K03C7.3, sru-15, 6R55.2, C06E2.9, srv-10, R05G6.9, clc-12,
sdz-35, K05F6.8, cyp-13A3, mpst-2, C32E12.4, abhd-12, ZK673.6, pgp-2, unc-129, srj-13, tyr-5, lnkn-1, Y19D10A.17, T10F2.5, F45G2.7, scc-2, C30B5.6, C05C9.3, nhr-253, D2045.7, ptr-14, cgef-1, gtnt-52, twk-18, lido-18,
noah-2, cgt-1, M04C3.1, F35D2.6, clec-27, srd-63, tub-2, cytb-5.1, Y110A7A.7, slc-17.3, lipl-1, F59D12.2, clec-227, spch-3, C53H9.3, lit-1, par-6, C05C10.5, ekl-6, T06D4.2, cdc-48.3, daf-3, Y47D7A.6, kvs-5, ZK757.2,
C28A5.2, F10E9.1, kat-1, col-96, grl-19, spe-48, gap-1, Y54G2A.26, C04G2.5, cbp-2, fbxc-9, mlt-11, exos-1, Y51H7C.8, T28C12.2, T20D4.20, crld-1, F16H6.7, inx-10, nuc-1, Y73B6BL.44, math-40, R09B5.11, F01F1.2, T16G1.5,
Y57E12AL.2, F48E3.2, hpo-15, T19D12.9, hpo-2, frpr-17, M01G12.2, Y9C9A.8, R10A10.1, ugt-8, strt-10, nhr-172, ZK1290.5, ltah-1.2, flp-3, Y57A10A.8, cylc-1, C10A4.3, C03H12.1, dog-1, F40F8.11, enu-3.2, K08F9.1, srw-132, H05O09.3,
clec-45, ppm-1.G, pcm-1, F17E9.4, nhr-47, mag-1, T22F7.1, Y77E11A.12, C05C9.2, F55F8.7, Y94H6A.7, str-250, nhr-273, gtr-1, T05A8.8, C06B3.6, ssp-33, grl-16, pxn-1, Y53F4B.39, F34H10.5, K02E7.7, Y53H1B.2, T05F1.11, srx-6,
K08E7.6, Y43F8B.15, ptr-22, cest-1.2, spe-15, lron-15, F19C7.6, vps-60, clec-221, C17B7.9, R11G10.4, srw-97, F21D5.9, ctsa-1.2, F58B4.7, F19C6.3, pals-23, math-49, gtnt-13, F22D6.8, ptr-1, gpa-15, pes-23, camt-1, hxk-1,
C40C9.4, rba-1, pck-1, suox-1, C17C3.3, Y47D3A.34, ift-74, ZC262.2, F10D7.4, cest-13, R11E3.1, C09G5.13, M176.10, ser-5, cdc-5L, gld-4, ari-1.1, idpp-10, mnm-2, nssp-13, Y24D9A.5, C46G7.1, F49C12.2, epc-1, F54B11.8,
madf-10, F17C11.6, hmg-1.1, W09D6.1, F59A2.5, oac-55, ckr-2, Y39E4A.1, crb-1, col-162, F34D10.9, ced-3, glb-10, coq-8, let-413, srz-72, ZK1248.17, C03B1.4, T23G7.3, T26G10.3, rcat-1, plc-3, T05E7.4, srz-25, rbx-1,
F20E11.7, nhr-174, F40A3.4, F28H6.4, R09E12.9, set-27, F56A4.6, sec-3, irld-61, clec-52, fahd-1, B0212.3, irld-53, mrpl-15, cyp-14A1, ZK858.6, cal-6, scrm-7, twk-16, psf-1, swt-6, str-182, str-236, T23F4.1, F46F2.4,
E04F6.6, nhr-222, Y75B8A.23, zip-2, aatf-1, T07G12.2, npr-42, fbxb-30, Y111B2A.12, srab-22, ced-13, ZK973.11, ZC412.5, F47B7.6, T04F3.1, R05G6.10, tag-273, dpff-1, F11G11.13, dnj-17, Y38H8A.1, str-19, Y48G9A.9, K11H12.11, rpa-1,
Y50F7A.2, mocs-1, pmk-3, C06E7.4, B0244.10, cwp-3, Y24D9B.1, C49G7.12, Y110A7A.15, T12A7.6, F25B4.8, srap-1, pab-1, slc-30A5, R06C7.6, srv-22, sru-48, fbxc-29, C24A11.2, gmps-1, srg-50, C05C8.5, F43G6.4, igcm-3, vps-16,
nlp-27, C17G10.3, Y57G11C.40, garr-1, sec-31, ads-1, D1054.10, C06G4.4, haf-1, pdp-1, K08D9.5, pfd-4, col-143, bigr-1, F35F10.13, F38B7.3, K08D8.9, sel-9, T26C12.1, atg-4.2, ZC334.7, T26H8.5, Y71G12B.31, egl-17, C07D8.5,
soc-1, ulp-3, ZC374.2, K01C8.2, Y71G12B.30, frpr-5, dmsr-8, Y55F3C.10, spp-9, ZC266.1, elt-3, C54E4.4, T07A5.7, sma-10, M03C11.6, F55F1.2, Y9C2UA.2, pfn-1, Y47D7A.9, ercc-1, glo-2, M199.8, F28H1.4, W01B6.4, fbxb-59,
str-211, C09D4.3, F28F8.7, C47F8.1, pitr-3, H41C03.2, cdk-7, kin-20, F28A10.9, npr-40, T03F7.6, D2005.3, Y105C5A.22, pqn-63, F42H10.2, arl-8, twk-11, Y44A6B.3, nas-31, vps-15, ckc-1, nlp-22, R10E8.3, gst-7, cror-2,
sco-1, Y67D8B.1, Y26D4A.17, F41G3.10, wdfy-2, Y57A10A.29, let-4, cdc-14, F53G12.11, ugt-45, gex-3, str-102, sre-53, prps-1, cor-1, R144.19, C30F12.5, dmsr-2, sqv-8, marc-4, ZK643.6, T11F9.21, ebax-1, K10G9.2, F19B6.3,
gtnt-27, F08A7.1, srh-248, cutl-25, sdz-23, srt-23, tig-2, clec-136, dcp-66, F58A6.1, hpo-13, ttr-58, C02D5.2, sri-54, gpcp-2, vms-1, cysl-3, Y116A8A.7, F43C11.2, fut-8, F17C11.4, acl-8, ZC412.10, pept-1, jac-1,
hcp-3, ZC395.4, pptr-2, D1044.5, T16G12.9, klo-1, ttll-12, rsa-2, F52E1.17, tag-97, Y51H4A.16, Y49A3A.4, fbxa-199, srh-195, srh-134, ndnf-1, dph-2, fip-2, C35A5.11, hil-4, C39D10.9, hsp-16.11, nlp-46, acs-24, eif-2Bbeta,
eva-1, col-77, cic-1, pals-11, H20E11.3, tag-10, srbc-22, erh-1, rpl-27A, F21C10.1, trpp-8, lim-9, sri-19, F27C1.11, F56A8.5, hrpa-2, luc-7L3, dpm-1, sre-26, srh-200, F01D5.1, hrg-11.3, pgm-2, B0416.7, srw-89,
F36H12.17, Y110A2AR.1, gpd-4, F42A9.11, F36D3.1, Y47A7.2, srsx-35, rabr-4, F48G7.10, gcy-19, ZK512.8, F44A2.5, T07D3.3, fcho-1, C08F11.17, srxa-19, str-223, srw-33, W04B5.6, zig-1, pqn-96, C13A2.11, H42K12.3, gcy-3, tmed-1,
srw-137, C10A4.10, T08B6.9, ttyh-1, C42D8.9, srj-23, lin-22, kvs-2, C02B8.7, spn-4, nhr-274, D2062.5, nhr-236, che-3, str-160, ZK563.2, C50B8.4, ZK1098.12, clec-209, xpa-1, srx-130, scl-26, R10D12.8, let-716, spt-16,
prkl-1, sorf-1, nssp-56, sru-16, nhr-137, ins-37, octr-1, T05C1.1, C17E7.9, sulp-7, col-51, his-71, C39E9.8, M70.5, set-2, Y42H9AR.5, H10D18.1, srj-21, del-2, srg-67, C17H12.10, pugs-6, best-18, mec-6, R12B2.8,
smf-2, mel-46, sosi-1, mbk-1, ZC373.3, lgc-52, K09A9.6, Y73B6BL.22, mihp-2, arl-5, exp-1, Y67D2.2, sams-1, zip-6, ipla-7, sru-37, rnf-126, lgc-29, F58H1.2, sra-31, picc-1, mam-6, Y51A2D.13, T06D8.10, ZK697.1,
hrg-1, fbxa-221, Y38H6C.9, W04G5.5, spe-6, F55A3.7, dao-6, clec-71, Y59H11AR.4, sdz-36, twk-23, F14F3.5, Y37D8A.25, Y62H9A.10, gos-28, bbs-9, F14B6.6, fbxl-5, rho-1, K11H3.5, cyp-13A1, Y47G6A.26, C55B7.3, irg-7, sprp-4,
tbx-8, nssp-75, col-17, Y53C12B.1, smo-1, sqst-3, rabn-5, ccg-1, epi-1, lgc-53, srh-277, xdh-1, Y82E9BR.20, nprt-1, rnp-1, B0507.15, grl-4, his-33, col-148, spat-3, max-1, mdt-15, C45B2.8, C24D10.2, T28A11.6,
T07D1.5, T06D4.6, F31E3.6, irld-25, T24H10.1, str-37, D2092.4, srj-14, elli-1, K05G3.2, clc-1, K08D8.11, K08H10.6, fbxc-37, Y48G1BL.6, dyci-1, spig-10, nlp-33, nra-3, bath-38, M02B7.7, ergi-3, ugt-4, herc-1, sex-1,
wnk-1, C06H5.13, scl-3, mtcu-2, acp-5, F14F9.6, sre-55, npr-6, C39B10.4, R10H10.3, M03C11.9, F52G3.1, pin-2, ZK1248.20, dot-1.3, F22H10.4, vab-10, mdt-22, W05H9.3, mob-3, nas-37, Y57A10B.7, pes-1, hot-5, Y46G5A.36,
hasp-2, T10B11.5, C54D2.6, C11H1.9, C30F12.2, inx-15, unc-73, Y11D7A.7, gpa-1, K09D9.11, R08C7.5, pssy-2, hpo-31, gst-22, sel-15, ceh-83, fbxl-4, srj-10, ZK666.15, F56A4.2, mekk-3, pars-1, F13C5.3, B0507.2, ZC132.2,
clec-245, ncx-10, lipl-2, unc-7, F17A9.4, puf-12, srbc-50, C09B8.3, laat-1, his-13, nssp-65, hpo-19, F58G1.2, C47E8.4, srlf-30, fbxb-51, ZC449.8, mvb-12, K07A1.13, nhr-100, F37C4.4, hil-2, pdr-1, msp-36, tag-72,
F33H2.3, W07E11.1, C55B6.4, K09G1.1, wars-1, oac-52, ugt-40, nadk-2, pitr-6, clec-172, gmeb-3, ugt-20, lntl-1, cutl-7, C48E7.1, T25B9.12, sac-2, C54E10.1, F43C1.5, malt-1, F26G5.1, ZK1251.3, C25G6.3, C39B5.5, ZK1320.11,
R10H1.1, F42A9.3, C25B8.8, C30G12.1, srh-266, Y19D10A.10, B0361.9, C33F10.11, meg-2, C33B4.2, srlf-17, M01B2.13, mrps-23, T24C4.5, rpn-2, C55A1.1, ZC178.2, thn-2, C36C5.15, che-1, cest-28, srd-8, F16B4.5, C56C10.7, ZC443.2,
trpp-6, nmr-2, col-142, R02F11.2, T24C2.3, cTel3X.1, dlc-5, F18E9.4, nhr-215, zmp-4, C46C11.4, K10C2.6, sro-1, lron-1, repo-1, lido-5, DC2.5, lron-6, ndua-7, Y47D9A.4, F44B9.5, ttr-27, raga-1, dao-3, C32E8.1,
T22F3.8, sru-9, srr-7, perm-5, srh-72, lgc-7, gmap-2, nipa-1, ttr-9, vps-37, cpt-4, ptp-5.2, cest-24, cest-34, H37A05.2, wts-1, F41C3.11, sas-6, mdss-1, lys-10, C16D9.4, ttr-37, F49H6.5, pha-1, F47B8.10,
W06G6.9, cpna-2, cox-11, Y55F3AM.5, K09E2.1, C01G5.4, asp-4, pri-2, F54C1.8, cup-14, F39E9.1, F09C11.1, F54H5.3, Y47G6A.31, T22B2.1, C14B1.7, C35C5.9, T05H4.15, F11A5.9, Y73F4A.1, C17E4.10, spi-1, str-131, Y7A5A.7, alh-3,
acs-19, nhr-27, D1054.8, K09F6.4, nspg-4, col-149, fbxa-81, cest-26, pll-1, mpz-3, K12B6.11, R144.11, T08B6.1, C08F8.15, rbm-3.2, clec-2, C07E3.3, apy-1, cdf-1, chts-1, ceh-17, W03G9.5, srw-40, exc-6, F35G2.3,
ceh-63, dgk-1, par-1, Y57G11C.3, W04H10.1, B0001.2, F40G9.15, F54D12.8, viro-2, srd-41, F10D2.12, W08F4.13, larp-1, cut-1, bar-1, C45H4.13, psf-2, dagl-2, cyn-13, irld-15, iglr-3, ZC247.1, col-53, F56H6.2, C54G4.4,
F44E2.10, T07F12.1, klc-1, str-73, C14F11.4, irld-31, C34B4.5, C15H9.11, F15E6.4, Y71F9AL.10, acs-22, Y59E9AR.8, mtcu-1, irld-13, F56A4.11, AH6.3, efn-2, mtre-1, Y40C7B.5, phy-4, clec-145, rpl-8, F36H9.8, C30G4.5, frpr-3,
syf-2, nhr-26, C34B7.1, M151.7, F20H11.1, C01G10.5, ncr-1, R10E4.9, dap-1, W05H9.4, R05F9.9, cnc-7, poml-1, F27D4.6, rpl-38, F53B2.5, F07C6.4, acr-2, srd-47, npr-31, C06E4.3, F10G7.9, C07B5.2, math-23, ZC196.8,
Y73C8B.1, cyp-13A10, sre-1, ung-1, T23B5.3, T03D3.5, Y74C10AR.2, col-118, fncm-1, F33H2.6, Y55F3BL.4, sax-1, T08H10.3, drd-1, F36A4.3, T09B4.8, C12D12.1, C41H7.2, timp-1, dmsr-9, srw-133, tli-1, eftu-2, Y59E9AR.9, clec-116,
F41D3.7, W03D2.6, nyn-2, C30E1.3, unc-64, lin-11, srh-243, C48D1.1, gly-13, kqt-1, R10D12.1, nssp-72, irld-7, gst-12, ZK792.7, toe-2, dyf-19, mxl-1, W02D9.7, ctsa-3.1, sra-28, K02A2.5, C52B9.10, F41H10.12, F53A10.2,
ulp-2, gcy-5, Y45G12C.4, col-186, srw-108, dma-1, paxt-1, R10D12.15, F10E7.6, col-170, F42H10.3, eng-1, T22E5.6, best-3, nmat-2, fbxb-44, dkf-2, F21F3.7, Y70C5B.2, 21ur-14916, C14C6.7, Y45G12C.3, F47B10.4, nlp-40, spe-4,
F14D2.15, F08F1.4, dpy-28, pitr-5, C02E7.8, syd-1, shpk-1, ghi-1, nhr-255, popl-4, Y57G11C.5, cnc-9, pgp-4, K09E9.3, F36D1.10, cbn-1, asp-7, msrp-7, twk-48, C18H7.12, daf-9, axl-1, klp-12, mrps-7, F53A9.9,
gldi-1, fbxb-106, C46G7.5, F47C12.1, gtnt-43, dyf-13, spp-18, K02E11.9, dct-15, C55C3.4, Y47H10A.4, E01G4.6, T19B10.2, T25B9.2, mbl-1, K02E2.1, kin-19, ZK688.7, znf-782, F25H5.10, T01G6.1, T04F8.9, ttr-22, Y57G7A.5, puf-5,
thn-5, C18D4.3, sao-1, srh-131, Y26D4A.13, yju-2, clec-197, tim-1, nhr-173, dhhc-2, bir-2, col-117, C49G7.10, vti-1, C26B9.5, gmap-1, sre-49, T05A7.11, bus-6, W10D9.2, T01B4.3, ccch-3, fbxc-31, Y70C5C.1, F33E2.7,
lips-15, K08F9.4, pat-12, rpb-2, srx-87, tebp-1, Y43F8C.17, npr-12, F21H7.3, nlp-14, gon-2, inx-3, asp-3, sdz-26, K04G2.12, D2096.11, Y5F2A.4, F14F8.9, C47E12.12, npax-2, F57A8.6, B0207.1, F27E5.7, col-45, sri-16,
fbxc-3, nhr-196, F02H6.3, T01E8.1, Y37H2A.11, F29G6.1, C55A1.7, tbc-17, unc-34, ref-1, snb-1, srd-55, grd-9, ttr-23, odr-10, R05D3.6, R05G6.11, T28C12.6, mps-1, ufc-1, cpt-3, snap-29, C49A9.3, F26B1.5, nhr-99,
Y4C6A.1, T04A8.13, cpd-2, F52E1.3, oac-26, C04E6.4, Y38C1AA.1, F21F8.5, srv-8, smc-4, D1053.3, srt-2, sre-44, inpp-1, F38B6.3, unc-22, C18A3.11, VB0393L.2, F49D11.4, F48C1.6, egli-1, C47D12.2, comt-5, nlp-13, oig-3,
ZC190.7, plag-15, let-99, F35H8.12, srt-39, toh-1, rrf-2, W04A4.3, cyk-3, cec-10, srw-39, sri-10, paf-1, kin-36, ZC196.2, F02D8.1, W05E10.5, col-184, pugs-2, gtnt-54, Y82E9BR.19, F47B8.13, T26A8.4, R04D3.2, srbc-81,
F56A4.5, H02F09.3, nhr-153, Y47D3B.12, F46B6.9, mrps-10, C30G12.4, sulp-3, fbxa-20, C30E1.4, ric-3, clec-254, ZK858.5, lips-7, ztf-29, catp-1, ZC328.5, T25G3.1, let-607, K08H2.10, C07E3.10, epg-7, K01A12.3, set-15, nas-23,
Y47G6A.7, C34H4.5, oac-43, arrd-22, C54C8.3, haly-1, nhr-152, unc-41, npr-27, srw-98, rtfo-1, F32H5.3, E02H9.7, R05A10.2, spon-1, F47G3.1, Y116A8C.465, famk-1, smg-1, T10H9.8, C41G7.7, mls-2, ptr-20, tdo-2, clec-85,
ugt-32, drp-1, vav-1, srh-125, clec-214, ZK666.1, srsx-15, sulp-2, srz-105, C28D4.4, hrg-14, slo-2, delm-1, set-28, C33G3.6, ZK856.4, gtl-1, aptf-2, F53B3.6, zipt-11, icmt-1, hlh-13, nape-2, set-8, F28A10.7,
F12F6.8, cyp-44A1, rml-1, rom-3, grl-10, K10G4.3, C23H4.6, srw-9, eif-2D, T26G10.9, gpx-7, K01G12.3, C24D10.5, sul-3, T17A3.12, erh-2, mog-2, F11G11.14, athp-3, Y70C5A.2, F54F12.2, unc-6, K11C4.2, C49C8.1, C50F2.2,
M04C9.2, nhr-115, rae-1, Y26G10.4, cpr-5, hcp-1, dnj-12, tag-321, Y45F10C.6, atf-4, clec-94, str-174, srt-26, E02A10.5, wrt-6, srw-113, gpb-1, K08D8.4, oac-44, cah-4, C47D12.5, phat-2, vps-51, Y60A3A.23, nurf-1,
srh-92, dap-3, Y57E12AL.6, B0432.11, nssp-81, hzl-1, atf-7, T19D7.5, lsm-5, tyr-6, 21ur-10032, fbxa-190, Y53F4B.24, ifa-3, Y105C5B.19, dmd-4, C44H4.8, Y51A2A.12, C50B6.1, C06H5.11, M02F4.1, Y22D7AL.1, srw-61, str-224, F29A7.8,
C10C6.13, C09B8.4, ent-6, atp-1, clec-144, F56C3.10, etfr-1, fbxa-1, C56C10.11, gspd-1, ins-28, T23G11.10, heri-1, cka-1, Y106G6G.2, aagr-3, egl-5, Y51A2B.5, sdz-27, F31E3.2, cest-4, K02E2.7, C06C3.7, C11H1.5, cpn-3,
F44F4.3, srr-6, sre-24, clc-31, irld-49, C31B8.1, pals-31, B0024.4, C16C8.7, nstp-8, clec-167, Y50E8A.10, C07A9.5, R193.3, fkh-4, acs-1, clec-95, T20F7.5, abf-4, F26F2.4, ugt-9, ins-7, C32D5.4, ugt-29, clec-140,
tam-1, W04G3.13, piit-1, F49D11.10, wdr-62, misc-1, maea-1, icln-1, Y105C5A.1268, C10G8.4, Y75B8A.6, gtnt-29, rnt-1, str-89, Y17D7C.6, F22D3.4, srg-45, srj-38, K03H1.13, pap-2, nhr-225, C04E6.7, ZK742.4, F38A1.9, srm-4,
ubc-14, ugt-59, srx-116, Y48G9A.6, F19F10.8, srb-5, C14A4.7, W09B7.2, dhs-13, pgph-1, C35E7.11, unc-62, npr-21, F18E3.11, ipla-2, plp-1, F20G2.5, arrd-16, srh-56, egl-21, Y47D3B.3, srw-20, panl-3, C35D10.12, T02E1.8,
prde-1, H12I19.8, ZK697.3, tads-1, ucr-2.3, Y73F8A.12, col-13, his-5, smu-2, C06G3.4, F10D7.3, C18H9.1, elo-6, T04C9.2, W09G12.9, grl-13, T20G5.9, Y17G9B.2, F59B1.2, Y7A5A.8, fipr-13, T09A5.5, T23G4.127, F02C9.1, K07E12.2,
ZC443.3, R03H10.1, K05B2.2, che-13, W09C3.7, F40H6.6, asah-2, Y73C8C.3, srt-5, vps-39, Y116A8C.1, srh-149, dhs-15, R06C7.2, slc-17.4, pek-1, spin-3, nhr-208, C40A11.3, srh-264, ptp-1, srg-57, C27H2.2, bath-5, goa-1,
kxd-1, sulp-1, math-39, srw-112, coa-5, nspb-2, nep-24, dmsr-3, srx-3, cpg-19, R06B10.2, try-8, Y47G6A.32, alh-1, nhr-210, pals-18, F54D11.4, T04C12.7, cul-2, puf-9, F59B2.8, VC27A7L.1, lmd-1, R02F11.3, cyn-15,
Y18D10A.2, C46H11.7, srxa-4, Y60A9.1, nhr-28, C03C10.2, nhr-43, gcp-2.3, srw-1, vps-13D, Y40B10A.9, Y38F2AR.13, dmsr-13, fbxc-25, pal-1, exc-14, sra-37, Y44A6D.6, Y62H9A.9, srh-165, rpl-11.1, E02H4.8, T20D3.6, C40H5.2, C27D6.3,
K04C2.8, clec-65, dbd-17, srh-119, lsy-27, symk-1, T18D3.6, F58D5.9, hpo-37, dnj-2, R12C12.6, H29C22.1, hrpc-1, str-76, crt-1, mtx-2, col-138, clec-265, srt-22, clc-21, T20D4.8, F13A2.3, ugt-38, K01D12.9, F26D10.13,
fbxa-148, sup-9, athp-1, rnr-2, irg-4, cya-1, sel-12, his-12, smn-1, plx-2, rgr-1, C37H5.14, srt-20, clec-160, F59A3.13, Y55B1AL.1, R08A2.5, Y39G8B.10, rha-1, sre-29, C54G4.7, jud-4, C17E4.20, ttr-26, nspa-9,
C26C6.9, Y43C5B.2, vha-4, F40G9.19, F35D11.3, F28B1.9, Y37H9A.5, K04E7.1, F17C11.11, B0334.13, jmjd-3.1, srh-61, rab-21, ent-5, F11E6.4, Y46G5A.22, F23C8.11, sra-6, nstp-6, rga-9, C16E9.1, cutl-18, F34H10.2, grl-21, srz-85,
his-1, T23G11.11, nipi-3, C48B6.4, M03D4.4, dylt-3, str-244, srg-46, kel-3, F26F2.1, sru-26, F09E5.3, T04F8.2, Y47H10A.3, tbca-1, M04D5.1, K12H6.10, Y54G2A.15, K11H12.10, icl-1, snpc-1.1, F54A3.6, F11D11.3, saps-1, F52H2.1,
F39F10.3, gtsf-1, glb-1, F32B4.5, sptl-2, W04G5.7, srlf-3, ncs-4, Y4C6B.1, mif-2, lron-5, F17A9.5, stg-1, col-116, F46F5.15, ifc-2, cam-1, srz-29, fbxa-163, T28H10.1, W03B1.1, Y39B6A.29, nhr-201, tmem-208, fbxa-61,
srh-41, srg-8, W07G1.1, dpf-6, R10E4.1, gst-31, irld-24, hpo-18, str-148, aka-1, fan-1, R09A8.5, irld-11, fbxb-87, mca-1, htt-1, T24D5.6, ddx-35, B0454.5, uev-3, fbf-1, gst-14, gtap-1, 21ur-15540, F07E5.9,
T16A1.5, F10E9.3, fbxa-105, Y39G8B.2, btb-10, F43H9.4, sdz-15, ser-2, F42G10.1, T22B7.3, C17E7.4, nlp-52, Y34B4A.7, zmp-5, max-2, T10C6.16, Y37E11AM.2, rpn-6.1, srh-123, M153.5, Y38F2AL.12, knl-1, K05C4.3, Y38H6C.15, arrd-15,
ins-12, F36G9.3, M106.7, ptp-5.1, ddx-19, oac-54, tag-65, mlk-1, pei-1, htz-1, F20D1.3, E01G4.3, F57F5.3, bath-36, metl-6, srh-234, moc-6, Y46D2A.1, C37C3.10, ell-1, F16G10.2, C05D10.4, srh-133, lon-3, F16F9.1,
C32E8.12, R102.8, str-27, gst-21, Y65B4A.2, B0511.6, dbr-1, C31H5.1, sdz-30, 21ur-4153, F18E3.12, K01A11.3, F57C2.5, rsp-1, R04F11.3, srh-279, T27A1.2, rig-3, cwf-19L2, twnk-1, brc-1, egl-45, ugt-55, his-26, sas-5,
srh-39, glc-3, lec-12, dmd-10, dapk-1, C26C6.10, ser-3, glb-25, linc-121, rps-3A, ttr-3, ule-2, ser-4, T20B12.5, dmsr-10, srx-86, mrpl-41, dylt-1, asm-3, F39D8.3, srh-297, F01G10.9, T06G6.5, Y67D8C.4, F10E7.5,
lin-5, lsm-3, T02H6.3, F01G12.18, ugt-48, F33D11.7, F44D12.10, srh-62, R06A10.1, sul-2, srt-17, taf-7.1, oct-2, F44E2.8, Y19D10A.1, BE10.1, R01H2.8, xpb-1, Y39E4B.11, F02H6.7, ZK697.8, F35D2.2, H08J11.2, H06I04.3, F08C6.5,
prp-40, F33H12.1, ZC196.9, aex-2, unc-29, ZK1055.4, mct-2, fbxa-25, grd-2, cdk-14, unc-68, ugt-2, T22F3.10, rpc-25, dpy-18, nhr-37, mdt-1.2, C51E3.10, ubql-1, egl-23, W04A8.4, pgp-7, W04G3.7, scav-1, gopc-1,
bath-3, klp-7, C23G10.2, nas-13, taf-8, Y71H2AM.25, cnp-3, C43E11.12, rad-51, H25K10.2, str-57, F46C3.6, C49C8.2, zer-1, E03H4.8, ilys-6, vps-33.2, sdz-16, lmbr-1, pqn-80, acc-3, idpb-1, sel-1, hint-3, B0365.9,
mboa-3, C15H11.13, sel-8, Y69E1A.3, idpp-16, comt-3, dpy-3, kmo-2, M195.4, cest-2.2, Y75B8A.34, slc-17.7, riok-2, acs-10, C01B7.3, F47B7.2, dohh-1, F28H6.7, spe-39, arv-1, dct-10, exc-1, pat-9, unc-14, ZK6.8,
mpk-1, M04D8.4, col-52, mrpl-49, Y17G7B.19, algn-3, ttr-5, scl-2, dcap-1, F56C3.5, Y4C6B.2, hsp-12.3, Y53G8AM.8, nhr-229, irld-67, F35F10.14, F31F4.1, ttr-53, F30F8.10, prp-21, fbxb-12, ttm-2, K08E7.8, str-139, F09B12.7,
fbxc-1, M01G12.6, str-187, Y38E10A.14, Y50E8A.1, cdc-50.B, srx-96, F54D5.7, spsb-1, cert-1, E04F6.4, papl-1, mam-5, M01H9.2, rnf-1, R151.8, T28B8.4, nas-32, hlh-16, hpo-27, C09F5.3, lips-14, F55A11.1, rars-2, C28H8.8,
T28F2.1, ceh-62, ZK1128.7, ptr-5, C17H12.6, E03H12.5, nhr-119, K09C4.2, str-123, T27A10.5, F08G2.7, C25F6.6, T24A6.16, nssp-52, F49C5.7, fbxa-51, F26F2.9, K01A2.3, his-68, ZK185.4, str-214, C32F10.4, atg-5, C36E6.8, F44D12.6,
erm-1, mms-19, ndx-6, F08B4.3, ZK973.1, sre-4, nspa-1, bath-2, phat-3, F35G2.5, Y57E12B.10, idpb-3, W03A5.1, T28A11.18, fbxa-164, Y39B6A.42, ZK792.4, F29C4.4, pars-2, fli-1, F56D1.1, K09E2.2, srb-9, 21ur-15405, C18H7.5,
F55H12.4, 21ur-15312, R53.5, Y53C10A.6, F20A1.2, scrm-3, C45G9.8, apc-10, Y55F3AM.11, K02D3.2, C47E12.2, T05A7.7, B0432.10, F44A2.3, C30F12.3, F31E8.1, oac-19, C02B10.6, srab-23, str-68, srab-3, srd-75, Y37F4.6, mttu-1, T10B5.10,
mlc-2, F43E2.1
